Organism: Homo sapiens
Source: Enrichr library Rummagene transcription factors
Set type: gene sets mined from supplementary tables of open-access papers
Resource: https://rummagene.com/

Genes (1234):
CYTH1 RPS17 FKBP1C PSMD12 IKZF1 CD7 GASK1A VPS50 TNFRSF14 HSPA13 XKR9 CX3CR1 IL22RA2 MIA3 MRPL52 GIMAP7 HEATR5B LY75 SH3GL1 SRRM2 IQCN CSF2RA BIRC8 AHSA1 ARID1A
YTHDC2 NAPEPLD EIF1 CCL22 SSBP3 NME9 AQP1 SLC25A45 BFAR YIPF2 FTH1 TMEM175 CUL9 H2BC13 BTAF1 RAMP3 SYT15 UQCR11 JADE2 IL2RG ATP6V0E2 CFDP1 MAP2K3 MPZ BTBD8
ATF7IP2 KIR3DL2 ZNF382 NUB1 IKBKB CYFIP2 PEX11A INPP5D CD6 KDM4A SERPINB4 GCSH CINP PFDN4 BTNL9 ABHD16A BIN2 ATOH8 WDFY4 LRG1 ADGRG5 ZNF407 ARRB1 CCNQ NPTN
MAP3K8 PLCB2 MAST4 FAM13B SLC48A1 ABCB1 PDPK1 MKLN1 TBC1D8 TNFSF15 ZNF438 LAP3 IL21R EML3 RASGEF1B NTN4 HMGA1 SLC27A2 KIR2DL2 TFCP2 FAM171A1 PDF DGCR8 PDZK1IP1 FBXW2
JCHAIN PSMB6 KDELR2 ESR1 DNAH1 SVIL EPAS1 APOL2 BCL6 H3C14 AOAH ANXA2P2 TXNIP CAPRIN2 PI4KA FKBP1B CPLANE2 HYAL3 IKZF2 VAV1 ZMIZ2 IGF1 FGL2 UNC45A COPS2
FKBP1A EHMT1 LTB ADRB1 POLR1D KIR2DL4 ARID3A NEURL1B TACR1 STRAP CEACAM5 ANKMY1 AMOT UBL5 PTRH2 TRANK1 CSF1R ITSN2 GSTO1 ERBIN SEC13 FAIM2 SLC7A8 TMBIM4 APOBR
ESD SH2D5 MFSD2A DEPTOR RUFY3 H6PD CPEB3 CCBE1 CD8B MAPKAPK2 FOXD1 FBXL2 ZNF804A EPHA10 IGF2BP2 CD101 PDGFC MYB PABIR3 AGAP2 ADSS1 CLEC3B EIF5AL1 GBF1 RDH10
ARHGEF6 AMN1 F8 RP1L1 CBX7 CCR5 EFNB2 ERRFI1 DRP2 SLAMF6 SLC2A4 CLEC10A SLC25A44 N4BP2L1 KIR2DS1 DHH SHROOM1 ZNF90 SLC35F1 DOC2B ZMAT1 CD2 P2RY12 DMXL1 DUOX2
ENO2 RNASEL CPT2 SERPINA3 PSCA ALDH3B1 ALOX5 TRIM8 DENR PLSCR4 SLC71A2 H1-5 TSSK4 BCL2L14 TESK2 GTF3C3 NEFL CD276 MYH7B ARHGAP4 RAB4B TLR3 GGTA1 DEPDC7 YIF1A
PRDM2 PYHIN1 KANK3 FGF5 NFAM1 GPR35 CXCL17 L3MBTL2 ZNFX1 SERPINH1 TNFRSF12A GPR18 APOL6 LRRC28 POGLUT2 CSTF2T MRTFB TRMT9B TRAF5 PXMP4 ZBTB42 MFSD2B HDAC4 FGFBP1 FAM20A
ZBTB40 TMEM127 ARRDC3 STX3 MED22 TRAPPC12 RORC SMOX CDK11A MRPL46 H2AJ GFI1 MAGED1 EIF5A PTGDS FITM1 PER2 CCR2 PROCR DPF1 THRAP3 PPIA GPRIN3 TRIM14 FGD2
RASSF2 GAPT PSG6 GIT2 ARTN TCEANC FTSJ1 AMY2A CEACAM7 MYCN H3C15 ETV6 CELSR2 FUT7 CASZ1 MRPL10 ADCY5 LRRC59 ADCY9 ACOX3 ZMYM6 TGM4 GPR17 CARF ODC1
DNAJB1 TTLL3 FUT2BP RAB32 RGS5 RUFY4 SH2D3C BCL2 PHB1 NCF1 TCL1A MAP4K1 IL15RA TNXB YPEL3 CA9 ZNF160 YWHAE WASHC2C LCN2 C1QBP NRIP2 INPP5B ICA1 PFN2
ZNF764 ADAMTS8 SCNN1B HNRNPCL2 DUOXA2 POLR2C TRAPPC5 FCER1A NUP37 GAPDH BRD8 MAPK6 ZNF665 PALM LFNG PLEKHM3 PGM5 HSDL1 PPP1R16B RP9 PGK1 USP33 EP300 KIF26A RAB3B
IL12RB2 PITPNM2 GEMIN7 TMEM121B CDH2 TMPRSS3 SPI1 RANGRF ZMYND15 RPL27 ARHGAP15 BCL3 TTC7A IGFLR1 PASK XRN1 IL16 PTPN2 NLRC3 TAGAP SNRPD2 DLX2 SAA2 DOP1A GNG7
CISD3 GTF2F2 WDR37 AVIL RAB19 WDTC1 KIR2DP1 RALGAPA2 TMEM11 DENND1C PLPP3 UBE2E1 FGD3 NUFIP1 DTNBP1 GJA5 NYNRIN SRSF9 PARM1 EIF2B2 OSR1 NME2 TOMM34 MAP2K4 MUC20
KDELR1 CYB561D1 STK11IP UBASH3A SEMA3G CD3G CCL19 ZNF365 LITAF SUPT3H FUT2 IL17RA SLC35E2A PSMB5 ROMO1 DOCK8 UCP2 ARHGAP30 ZNF76 ALPK1 GRIN2C CXCR6 P2RY14 RSBN1L FASLG
SETD1B LTA AGFG2 WAS GPIHBP1 FOXK1 SLC60A1 COX11 RASA4 PDPK2P SEC16A ZNF732 MORF4L2 FAM78A RHD KIR2DS2 ERGIC2 INO80D KL KIF12 TNFSF10 SIDT1 SESN1 GAB3 KIR2DS4
SMC3 MRPL21 PRKAR2B HSPH1 CD22 AVPR2 UTP18 H2AC4 FIGNL2 FMO2 NLRP6 GFRA2 MGAT3 IL34 PSG8 DOK2 ANGPT2 SPRY4 TAL1 PGF CABYR AGBL3 NCKAP1L ARRDC5 SOX10
BNIP3 CTDSP2 MIGA2 TRAF3IP3 SYNE2 SAT2 GFRA1 SPN ABCA1 LY6G5B YPEL1 CD96 PRND STX1B LONRF2 SPTAN1 CDR2 CCDC43 CYP4X1 OGA EIF4E ZNF880 ZC3HAV1 ESM1 PREX1
PVRIG IFT172 RNF213 MORN1 ZAP70 CLCN4 NADK POLR3GL NFKBIZ KIR2DL3 MAP2 CD79B KCNJ10 SLAMF9 HIF1AN INPP1 TJP3 ITPRIPL2 TTBK1 ARHGEF10L CDK11B IL11 SEMA5B KCTD18 SLC46A2
NOD1 ZNF831 MRPL17 MTMR3 ZNF600 NFIA PTS ADAMTSL3 TM4SF1 DNAJA2 CIAO2B EMP2 EXOSC7 ZNF117 BCAS1 SLC5A10 SLC35E2B KLC3 FEZ1 USP20 PWP1 KIR3DP1 COQ8A ZNF607 AMIGO2
CENPC RIPK1 ANXA5 CD99L2 GPD1L POLD2 CRTAC1 SLC66A3 ELF3 ZNF728 ATP8A1 PIK3IP1 DOCK2 TIMM9 CBLN3 FOXP3 RASA4B DOCK10 FCRL6 SZT2 ITK SP1 GPR132 CPNE5 SERF2
PRIMA1 RPL29 SP140L RPL38 LAX1 MILR1 CDR2L GIGYF2 SLC39A14 EIF4E3 NSD1 MARF1 NCOA7 EREG TMEM9B NAPG IGFL4 ANKRD44 SLC12A3 CFAP184 MIMS1 PLD4 DDIT4 VAPA PSG1
HELB TAPT1 AMY1A RASSF10 SF3B1 ZC3H7B LRRC14 RPL23 ANKRD55 FLOT2 PHLDA1 ZNF107 SYNPO HVCN1 LIPE ZNRD2 GRIN3A MAML1 CYSLTR1 PPP1R12B CDH13 CD8B2 SUSD6 DTD1 DPCD
CUX2 TLE2 BDKRB1 CD200R1L TMEM71 TMCO4 RHBDD1 SASH3 AREG S100B LAIR1 NME1 RHCE MPEG1 CSF1 SLC20A1 ZNF716 CCT8 PRX KIR2DL5B SAA1 CALB2 BHLHE22 IL10RA RNASE3
C4B_2 HSP90AA1 PSG4 ABCD2 APOL1 NAIP RTN1 HNRNPC ADCY4 CFI CNTN4 PSG9 WDR54 RNF181 CD3E C2CD4B WNT5A SLC35A4 IKZF4 CFP LY75-CD302 CYP21A1P ASB16 SPATS2 GPATCH1
GRHL2 IKZF3 PTPRF NCOA1 DPYD CALCOCO1 ST6GAL1 DUSP14 WDR11 TLR9 UBN2 SCOC SLC7A5 MUC4 CCDC125 GPR37 LENG8 ZNF493 POLR2E SLIT1 IRF1 DTX2 KIF21B CORO1C CACNA2D4
STAB1 NME1-NME2 ARG2 ASH1L JAK3 PIK3R6 CROT TRMT11 IGIP PRPSAP2 H2BC5 TBPL1 FCGBP TDRKH ATP8B1 EEF1E1 RPL26L1 SAP30L F5 CISH RNF8 INTS13 USF1 CNTN1 RAB34
TASOR2 SOWAHD SLF2 IER5L MAP3K1 CD320 SNX20 RNPC3 PCNT ECE2 KIR2DS3 RBM43 E2F8 RASAL3 PTPRCAP FYB1 ARHGAP26 RPS26P11 RNASE2 PRAM1 ZNF490 RAB27A SLC3A2 EIF3J PHF10
IQSEC1 ASRGL1 ADAR FGF12 PSG7 CCDC69 H2AC8 DOCK1 TLR5 GLI1 SLC8B1 FCHSD2 NUP214 NFKBID PLCL2 CCDC146 ZFYVE27 SPRYD7 CDC34 PTHLH B3GNT5 NIPSNAP3A GRPEL2 UBD ABCA3
KLHDC1 RFX1 MRPS23 WASHC2A SERPINB3 CECR2 ADGRE2 BANK1 KLRB1 ARSJ MUC1 PIK3C2B GPR174 CD160 CACHD1 MMP25 TRIM26 RAPH1 CYP21A2 PIK3CG KIAA1217 P4HA1 RETREG2 APOL4 CSNK2A2
KDM6A SLAMF1 PSG3 DDX42 TRAPPC10 NDST2 FRZB PCBD2 CFAP36 DHRS4 KATNAL2 PTPRN PEX1 LOXL2 ALDH5A1 PLPP1 UPP1 NUMA1 NEU1 CAMSAP1 SCUBE1 ZNF169 PRKCB SERTAD4 DDX46
IRX6 RALA B9D1 GTF2E2 C4B CEACAM1 C4A KIR3DS1 EPC1 GPRASP1 TMEM63A AMY1B PLAC8 DUSP28 GATA3 SEC61G MNAT1 GSTK1 NOP10 MNDA SEH1L CASP8 IPCEF1 ZNF347 TOMM5
ATXN7L1 SHE BANF1 MLST8 GPR82 MYRIP CNOT6L JAML SERPINB9 SMS GZMM FAM216A SNAI3 VPREB3 PAOX PLEKHB1 YKT6 CORO1A ITGB7 ZNF708 ADAM28 FKBP10 PLCL1 GPR55 SLC9A8
ABI3 NAE1 GATM MMAA MAST3 P2RX7 NDUFA11 TSPAN32 ATP2A3 TPCN1 OSTC ZNF142 WDFY2 SUSD3 CARMIL2 RAI2 SYNJ1 SWI5 AAGAB ADGRE5 POLN CD40LG FST TPO FOSL1
ZBTB3 QRICH2 GADD45GIP1 USP49 MAOB CHDH SLIRP IL2RB CXCL5 SKAP1 EYA2 CSF2RB OTULINL NFYC CARD9 LPAR6 ERMAP MRPS35 CD200R1 SNX22 NT5C2 TRIM41 ZNF729 PRICKLE4 STAT3
SNAPC4 ALAS1 CEACAM6 EIF4EBP1 CYP20A1 STK17B MIX23 NR3C2 PACC1 CHORDC1 SNRPB FAM184A GHRL FLT3LG VWA5A PTPRN2 GNPNAT1 TBC1D10C HMGA2 UBTF SOS1 IDO1 APBB1IP SCYL3 RPL26
KIR2DL5A SELENBP1 FRAT1 GBP2 AMY2B EBF4 RPL36 BLNK NTRK3 SKI GBP3 ZNF91 CACNB2 TMEM158 TYW5 CIC AKNA SYT15B KLHL27 TWSG1 ARID1B H1-3 RTP4 CDC42SE2 PIK3R3
TBX21 ZNF672 SMPDL3B HUNK RAB37 TMPRSS2 PHF21A TIMM8B ACSL5 ZNF99 DTX3L TFRC TENT5C ABCA8 NOTCH1 CXCL6 TP53INP1 HAAO MRPS24 TIMM13 CIITA SPNS3 FAM53B RBM47 TLR7
EBI3 BATF EIF4A1 TSTD2 TSPOAP1 SACK1E CD74 GIMAP1 BCL2L11 TACSTD2 RPS26 HUS1 DAD1 ALX3 PPIB BMPR2 KCMF1 KLRK1 TPI1 RPF2 NCF1B FAM110D MASP2 CCR8 POLR2F
ZNF208 PHACTR4 OXSM CTDSP1 IRF4 P2RY6 ANXA2 MYO1F MRPL45 ANKRD24 CD5 RBM12B PSMD7 SELP TIPE2 TAOK2 TMEM38A SH3BP2 NAAA CCDC86 GOLGA1 HAS2 CCR6 JAKMIP1 B3GAT1
CFAP251 DLG5 GLI3 SARM1 STRA6 CHST8 ERCC1 FKBP14 SP140 PLIN5 CASP2 SLCO4A1 ZCWPW1 MANBA ITGB2 FASTKD4 AMY1C PITX1 CISD2 NCR3 LGALS2 CLIC5 PFN1 SAMD9L ZFAT
KIR3DL1 CFB RPL19 CDH17 KLRC4-KLRK1 DLX1 RNPEPL1 HS6ST1 ZFP14 HIVEP1 CXCR3 HHAT TXLNA ZNF726 FZD5 DCLRE1C EXOC3L4 E2F2 CCDC59 NHEJ1 UFM1 EZH1 NCKIPSD ZC3H12A CASP7
STC2 CDK8 KIR2DL1 IGFL3 WDR7 SCIMP ZNF718 LSM12 RARRES1 ATP9A DHRS4L1 ACD TRMT112 TRAPPC2L EIF1B ZC3H12D SUFU STAT5A LRP12 ALAD KCNK1 KIR3DL3 ALKBH5 MTFP1 EHF
PHYKPL MAP3K5 NIPSNAP3B RETREG3 APBB3 PHF23 BCL2L15 ZC3H4 CEP162 DHRS4L2 PSMA7 TIFAB ZZEF1 PARVG HNRNPCL1 PCGF5 PTPN18 BICRA IGFL2 TDG SCHIP1 P2RY13 ZNF683 PCDHGA3 AKAP5
IFNGR1 ZER1 TUBGCP6 TRIM66 ZNF595 ABCA9 TMC5 FCMR RFX5 GBP1 JAK1 BLK ZNF286B YARS2 MVD EAF1 KIR2DS5 TNXA ST6GALNAC6 DNPEP XIAP CCR7 HNRNPCL4 ZC3H7A FLT3
KCNN1 ARHGAP9 RPL23A CTC1 PLIN4 KDM3B PAWR TPR LAIR2 DENND2B ARF4 CXCR5 TJP2 RASSF5 ATG4C VPS45 TMED3 PLEK2 ZSCAN20 H1-4 MLLT6 GPA33 PRDM6 NME2P1 MTHFR
SV2B RUVBL2 CTNNAL1 HSP90AA4P FAM107A IL7 APLN APOL3 KCND3 IRAG2 NCF1C DZIP1 SLC7A11 RPS21 RERE RSL24D1 IFNAR2 NDRG2 H3C13 CFLAR ARID5B TRIL TAF1D MRPL32 TNFRSF8
GNB5 PNPLA7 HYCC2 RNMT MAN1C1 TNFRSF17 ZNF286A SRP14 ZNF646

Gene set: PMC5113908-pone.0166185.s004.xlsx-Supp 1-Supplementary Table 1 mRNA Expression Correlates With STAT3 Phosphorylation For 1279 Genes STAT3
Study: PMC5113908
